Gene list: DG(14:1n5/0:0/22:6n3)
Species: Homo sapiens
Database: Harmonizome dataset HMDB Metabolites of Enzymes
Link: http://www.hmdb.ca/metabolites/HMDB56155
Set type: metabolite
Association: protein-metabolite associations by manual literature curation
Measurement: association by literature curation

Genes (108):
- SGMS2 (sphingomyelin synthase 2)
- PRKCA (protein kinase C alpha)
- ROCK2 (Rho associated coiled-coil containing protein kinase 2)
- PNLIPRP3 (pancreatic lipase related protein 3)
- PLCB3 (phospholipase C beta 3)
- LIPG (lipase G, endothelial type)
- SGMS1 (sphingomyelin synthase 1)
- ARHGEF28 (Rho guanine nucleotide exchange factor 28)
- PRKD3 (protein kinase D3)
- VAV3 (vav guanine nucleotide exchange factor 3)
- PLPP2 (phospholipid phosphatase 2)
- PLPP1 (phospholipid phosphatase 1)
- RASSF1 (Ras association domain family member 1)
- PNPLA4 (patatin like domain 4, phospholipase and triacylglycerol lipase)
- KSR1 (kinase suppressor of ras 1)
- PLCD3 (phospholipase C delta 3)
- DGAT1 (diacylglycerol O-acyltransferase 1)
- DGKH (diacylglycerol kinase eta)
- ARHGAP29 (Rho GTPase activating protein 29)
- STAC3 (SH3 and cysteine rich domain 3)
- DGKA (diacylglycerol kinase alpha)
- SLC27A1 (solute carrier family 27 member 1)
- PRKCH (protein kinase C eta)
- PRKCQ (protein kinase C theta)
- CDC42BPB (CDC42 binding protein kinase beta)
- AKAP13 (A-kinase anchoring protein 13)
- DGAT2L6 (diacylglycerol O-acyltransferase 2 like 6)
- DGKG (diacylglycerol kinase gamma)
- CEL (carboxyl ester lipase)
- PNLIPRP2 (pancreatic lipase related protein 2 (gene/pseudogene))
- PLEKHM1 (pleckstrin homology and RUN domain containing M1)
- UNC13A (unc-13 homolog A)
- PLCG1 (phospholipase C gamma 1)
- ROCK1 (Rho associated coiled-coil containing protein kinase 1)
- DGKK (diacylglycerol kinase kappa)
- GAL3ST1 (galactose-3-O-sulfotransferase 1)
- DGKI (diacylglycerol kinase iota)
- DAGLB (diacylglycerol lipase beta)
- TRPC7 (transient receptor potential cation channel subfamily C member 7)
- RASGRP4 (RAS guanyl releasing protein 4)
- PRKCD (protein kinase C delta)
- LIPC (lipase C, hepatic type)
- DAGLA (diacylglycerol lipase alpha)
- PLPP3 (phospholipid phosphatase 3)
- PRKD1 (protein kinase D1)
- ARHGEF2 (Rho/Rac guanine nucleotide exchange factor 2)
- PLCZ1 (phospholipase C zeta 1)
- LPL (lipoprotein lipase)
- TNS2 (tensin 2)
- AWAT2 (acyl-CoA wax alcohol acyltransferase 2)
- PNPLA3 (patatin like domain 3, 1-acylglycerol-3-phosphate O-acyltransferase)
- RASGRP1 (RAS guanyl releasing protein 1)
- DGKE (diacylglycerol kinase epsilon)
- PRKCI (protein kinase C iota)
- VAV2 (vav guanine nucleotide exchange factor 2)
- UNC13B (unc-13 homolog B)
- PNPLA2 (patatin like domain 2, triacylglycerol lipase)
- RAPGEF2 (Rap guanine nucleotide exchange factor 2)
- CDIPT (CDP-diacylglycerol--inositol 3-phosphatidyltransferase)
- ARHGAP45 (Rho GTPase activating protein 45)
- PRKCG (protein kinase C gamma)
- MOGAT1 (monoacylglycerol O-acyltransferase 1)
- PLCH2 (phospholipase C eta 2)
- DGKQ (diacylglycerol kinase theta)
- CDS1 (CDP-diacylglycerol synthase 1)
- UNC13C (unc-13 homolog C)
- PCYT1A (phosphate cytidylyltransferase 1A, choline)
- PLCB2 (phospholipase C beta 2)
- CDC42BPG (CDC42 binding protein kinase gamma)
- CDC42BPA (CDC42 binding protein kinase alpha)
- GMIP (GEM interacting protein)
- MYO9B (myosin IXB)
- KSR2 (kinase suppressor of ras 2)
- PRKCZ (protein kinase C zeta)
- PLCB1 (phospholipase C beta 1)
- PLEKHM3 (pleckstrin homology domain containing M3)
- DGAT2 (diacylglycerol O-acyltransferase 2)
- CIT (citron rho-interacting serine/threonine kinase)
- CHPT1 (choline phosphotransferase 1)
- PLCG2 (phospholipase C gamma 2)
- TRPC3 (transient receptor potential cation channel subfamily C member 3)
- RAF1 (Raf-1 proto-oncogene, serine/threonine kinase)
- LIPF (lipase F, gastric type)
- PGS1 (phosphatidylglycerophosphate synthase 1)
- AGK (acylglycerol kinase)
- PNLIPRP1 (pancreatic lipase related protein 1)
- PRKCE (protein kinase C epsilon)
- ARAF (A-Raf proto-oncogene, serine/threonine kinase)
- TRPC6 (transient receptor potential cation channel subfamily C member 6)
- RASGRP2 (RAS guanyl releasing protein 2)
- PITPNM1 (phosphatidylinositol transfer protein membrane associated 1)
- CDS2 (CDP-diacylglycerol synthase 2)
- PRKCB (protein kinase C beta)
- PLCD1 (phospholipase C delta 1)
- DEF8 (differentially expressed in FDCP 8 homolog)
- BRAF (B-Raf proto-oncogene, serine/threonine kinase)
- MOGAT2 (monoacylglycerol O-acyltransferase 2)
- PLCD4 (phospholipase C delta 4)
- LIPE (lipase E, hormone sensitive type)
- PLCE1 (phospholipase C epsilon 1)
- PRKD2 (protein kinase D2)
- PLCB4 (phospholipase C beta 4)
- AWAT1 (acyl-CoA wax alcohol acyltransferase 1)
- DGKD (diacylglycerol kinase delta)
- PLCH1 (phospholipase C eta 1)
- PNLIP (pancreatic lipase)
- DGKB (diacylglycerol kinase beta)
- MOGAT3 (monoacylglycerol O-acyltransferase 3)
